Set: PMC8039963 F7
Species: Homo sapiens
Database: Enrichr library PFOCR Pathways 2023
Study: PMC8039963
Set type: genes read from a pathway figure of a published paper
Resource: https://pfocr.wikipathways.org/

Genes (9):
- AXIN1 (axin 1)
- FZD2 (frizzled class receptor 2)
- ID1 (inhibitor of DNA binding 1)
- SMAD4 (SMAD family member 4)
- TEAD1 (TEA domain transcription factor 1)
- TEAD2 (TEA domain transcription factor 2)
- WAS (WASP actin nucleation promoting factor)
- WNT4 (Wnt family member 4)
- YAP1 (Yes1 associated transcriptional regulator)
